Hepatitis C virus (isolate 6a33): curated Gene Ontology annotations
Source: UniProt-GOA
Evidence codes: ISS sequence or structural similarity

host cell cytoplasm (cellular component, GO:0030430)
- Q5I2N3 (Genome polyprotein): located in, ISS

host cell endoplasmic reticulum membrane (cellular component, GO:0044167)
- Q5I2N3: located in, ISS

host cell lipid droplet (cellular component, GO:0044186)
- Q5I2N3: located in, ISS

host cell mitochondrial membrane (cellular component, GO:0044191)
- Q5I2N3: located in, ISS

host cell mitochondrion (cellular component, GO:0033650)
- Q5I2N3: located in, ISS

host cell nucleus (cellular component, GO:0042025)
- Q5I2N3: located in, ISS

host cell plasma membrane (cellular component, GO:0020002)
- Q5I2N3: located in, ISS

ATP hydrolysis activity (molecular function, GO:0016887)
- Q5I2N3: enables, ISS

ribonucleoside triphosphate phosphatase activity (molecular function, GO:0017111)
- Q5I2N3: enables, ISS
